DNA-binding transcription repressor activity RNA polymerase II-specific
Mus musculus, miEAA, miRPathDB GO Molecular function mature

microRNAs (2):
- mmu-miR-713
- mmu-miR-369-5p
